# I1R

Organism: Caenorhabditis elegans
Source: Alliance of Genome Resources curated wild-type expression

Pharyngeal interneurons: ant sensory, input from RIP

Genes expressed here (46):
- rig-3 (Neuronal immunoglobulin domain-containing protein rig-3): (Nematoda Life Stage, in situ reporter) PMID:19341471
- tba-2 (Tubulin alpha-2 chain): (Nematoda Life Stage, in situ reporter) PMID:8263934
- ceh-82 (Homeobox domain-containing protein): (L4 larva Ce, in situ reporter) PMID:32814896
- hlh-14 (Helix-loop-helix protein 14): (Nematoda Life Stage, in situ reporter) PMID:21698137
- gfi-1 (ET module): (Nematoda Life Stage, in situ reporter) PMID:19360127
- ceh-21 (Homeobox protein ceh-21): (L4 larva Ce, in situ reporter) PMID:32814896
- rict-1 (RICTOR_N domain-containing protein;Rapamycin-insensitive companion of mTOR domain-containing protein): (Nematoda Life Stage, in situ reporter) PMID:19260765
- unc-32 (V-type proton ATPase 116 kDa subunit a 1): (Nematoda Life Stage, in situ reporter) PMID:7581455
- ceh-45 (Homeobox domain-containing protein): (L4 larva Ce, in situ reporter) PMID:32814896
- frpr-4 (G-protein coupled receptors family 1 profile domain-containing protein): (Nematoda Life Stage, in situ reporter) PMID:26571132
- ceh-30 (Homeobox protein ceh-30): (L4 larva Ce, in situ reporter) PMID:32814896
- dop-4 (Dopamine receptor 4): (Nematoda Life Stage, in situ reporter) PMID:16001968
- lin-41 (Protein lin-41): (Nematoda Life Stage, expression assay) PMID:35622497
- glr-7 (GLutamate Receptor family (AMPA)): (Nematoda Life Stage, in situ reporter) PMID:11222641
- sri-18 (Serpentine Receptor, class T): (Nematoda Life Stage, in situ reporter) PMID:29293491
- aqp-5 (AQuaPorin or aquaglyceroporin related): (Nematoda Life Stage, in situ reporter) PMID:17229810
- pdfr-1 (Calcitonin receptor-like protein 1): (Nematoda Life Stage, in situ reporter) PMID:18390545; (Nematoda Life Stage, in situ reporter) PMID:33378642
- ceh-41 (Homeobox domain-containing protein): (L4 larva Ce, in situ reporter) PMID:32814896
- ceh-100 (Homeobox domain-containing protein): (L4 larva Ce, expression assay) PMID:32814896
- exc-7 (RRM domain-containing protein): (newly molted young adult hermaphrodite Ce, expression assay) PMID:32550450
- cysl-1 (Cysteine synthase 1): (Nematoda Life Stage, in situ reporter) PMID:22405203
- ric-19 (Resistance to inhibitors of cholinesterase protein 19): (Nematoda Life Stage, in situ reporter) PMID:11029035
- unc-7 (Innexin;Innexin unc-7): (Nematoda Life Stage, in situ reporter) PMID:26156999
- tbx-2 (T-box protein 2): (Nematoda Life Stage, immunohistochemistry) PMID:14750151
- npr-6 (G-protein coupled receptors family 1 profile domain-containing protein): (Nematoda Life Stage, in situ reporter) PMID:30392795
- glr-8 (Ionotropic glutamate receptor L-glutamate and glycine-binding domain-containing protein): (Nematoda Life Stage, in situ reporter) PMID:11222641
- ceh-44 (Homeobox protein cut-like ceh-44): (L4 larva Ce, expression assay) PMID:32814896
- dkf-1 (Serine/threonine-protein kinase dkf-1): (Nematoda Life Stage, in situ reporter) PMID:16613841
- ceh-89 (Homeodomain-only protein): (L4 larva Ce, expression assay) PMID:32814896
- ceh-88 (Homeobox domain-containing protein): (L4 larva Ce, in situ reporter) PMID:32814896
- rig-6 (Contactin rig-6): (Nematoda Life Stage, in situ reporter) PMID:23123963
- ceh-48 (One cut domain family member): (L4 larva Ce, in situ reporter) PMID:32814896
- tmc-1 (Transmembrane channel-like protein 1): (Nematoda Life Stage, in situ reporter) PMID:25695879
- frpr-7 (G-protein coupled receptors family 1 profile domain-containing protein): (Nematoda Life Stage, in situ reporter) PMID:30392795
- ceh-39 (Homeobox protein ceh-39): (L4 larva Ce, in situ reporter) PMID:32814896
- ceh-38 (Homeobox protein ceh-38;One cut domain family member): (L4 larva Ce, in situ reporter) PMID:32814896
- unc-9 (Innexin;Innexin unc-9): (Nematoda Life Stage, in situ reporter) PMID:19621339
- nlp-3 (Neuropeptide-Like Protein): (Nematoda Life Stage, in situ reporter) PMID:11717458; (Nematoda Life Stage, in situ reporter) PMID:30677018
- unc-86 (Transcription factor unc-86): (Nematoda Life Stage, in situ reporter) PMID:33378642; (L4 larva Ce, expression assay) PMID:32814896
- ceh-58 (Homeobox domain-containing protein): (L4 larva Ce, expression assay) PMID:32814896
- ceh-34 (Homeobox protein ceh-34): (Nematoda Life Stage, in situ reporter) PMID:20713707; (L4 larva Ce, in situ reporter) PMID:32814896
- unc-17 (Vesicular acetylcholine transporter unc-17): (Nematoda Life Stage, in situ reporter) PMID:24872529; (Nematoda Life Stage, in situ reporter) PMID:33378642; 1 more
- srb-16 (Serpentine receptor class beta-16): (Nematoda Life Stage, expression assay) PMID:28662030
- odr-1 (guanylate cyclase): (Nematoda Life Stage, in situ reporter) PMID:9096403
- ceh-74 (Homeobox domain-containing protein): (L4 larva Ce, in situ reporter) PMID:32814896
- flp-6 (QQDSEVEREMM): (Nematoda Life Stage, in situ reporter) PMID:15236235

Identifier: WBbt:0004745
Parent terms: is a I1 neuron
